ribonucleotide excision repair
Rattus norvegicus, Gene Ontology annotations

The pathway by which a ribonucleotide is removed from DNA and replaced by a deoxyribonucleotide. The ribonucleotide is incised by RNase H2, and further excised by an endonuclease. The resulting 1 nt gap is then repaired by DNA polymerase and DNA ligase.

Identifier: GO:1990516
Parent terms: is a mismatch repair involved in maintenance of fidelity involved in DNA-dependent DNA replication
Aspect: biological process
Evidence codes: IBA biological aspect of ancestor

Genes annotated directly (1):
- Rnaseh2a (ribonuclease H2, subunit A): involved in, IBA
